Organism: Homo sapiens
Source: Gene2Phenotype (EMBL-EBI) (part 12 of 12)

Genes, continued:
- TRIM37: TRIM37-related mulibrey nanism (definitive, biallelic autosomal, loss of function) PMID:10888877
- TRIM71: TRIM71-related neurodevelopmental disorder with ventriculomegaly and hydrocephalus (moderate, monoallelic autosomal, loss of function) PMID:38833623
- TRIM8 (tripartite motif containing 8): TRIM8-related neurodevelopmental disorder (definitive, monoallelic autosomal, loss of function) PMID:27346735
- TRIO: TRIO-related intellectual disability (strong, monoallelic autosomal, undetermined) PMID:26235986
- TRIP11: TRIP11-related achondrogenesis (definitive, biallelic autosomal, loss of function) PMID:20089971
- TRIP12: TRIP12-related intellectual disability with or without autism spectrum disorder (definitive, monoallelic autosomal, loss of function) PMID:27848077
- TRIP13: TRIP13-related mosaic variegated aneuploidy and Wilms tumour (strong, biallelic autosomal, loss of function) PMID:28553959
- TRIP4: TRIP4-related prenatal spinal muscular atrophy and congenital bone fractures (strong, biallelic autosomal, loss of function) PMID:26924529
- TRIT1: TRIT1-related tRNA isopentenyltransferase deficiency (strong, biallelic autosomal, loss of function) PMID:24901367
- TRMT1: TRMT1-related intellectual developmental disorder (limited, biallelic autosomal, loss of function) PMID:21937992
- TRMT10A: TRMT10A-related intellectual developmental disorder (definitive, biallelic autosomal, loss of function) PMID:24204302
- TRMT10C: TRMT10C-related mitochondrial RNA processing and multiple respiratory chain deficiencies (strong, biallelic autosomal, undetermined) PMID:27132592
- TRNT1: TRNT1-related retinitis pigmentosa and erythrocytic microcytosis (strong, biallelic autosomal, loss of function) PMID:25193871
- TRPC5: TRPC5-related neurodevelopmental disorder (limited, monoallelic X hemizygous, undetermined) PMID:36323681
- TRPM1: TRPM1-related night blindness, congenital stationary (definitive, biallelic autosomal, loss of function) PMID:19878917
- TRPM3: TRPM3-related developmental disorder (definitive, monoallelic autosomal, undetermined) PMID:31278393
- TRPS1: TRPS1-related trichorhinopharangeal syndrome (definitive, monoallelic autosomal, loss of function) PMID:10615131
- TRPV3: TRPV3-related Olmsted syndrome (strong, monoallelic autosomal, undetermined) PMID:22405088
- TRPV4: TRPV4-related spondylometaphyseal dysplasia, Kozlowski type (definitive, monoallelic autosomal, gain of function) PMID:19232556; TRPV4-related metatropic dysplasia (definitive, monoallelic autosomal, undetermined) PMID:19232556
- TRPV6: TRPV6-related transient neonatal hyperparathyroidism (strong, biallelic autosomal, loss of function) PMID:29861107
- TRRAP: TRRAP-related autism and syndromic intellectual disability (strong, monoallelic autosomal, undetermined) PMID:30424743
- TSC1: TSC1-related tuberous sclerosis (definitive, monoallelic autosomal, loss of function) PMID:10053179
- TSC2: TSC2-related tuberous sclerosis (definitive, monoallelic autosomal, loss of function) PMID:10069705
- TSEN15: TSEN15-related pontocerebellar hypoplasia and progressive microcephaly (strong, biallelic autosomal, undetermined) PMID:27392077
- TSEN2: TSEN2-related pontocerebellar hypoplasia (strong, biallelic autosomal, undetermined) PMID:18711368
- TSEN34: TSEN34-related pontocerebellar hypoplasia (limited, biallelic autosomal, undetermined) PMID:18711368
- TSEN54: TSEN54-related pontocerebellar hypoplasia (definitive, biallelic autosomal, loss of function) PMID:34085948
- TSHB: TSHB-related hypothryoidism, congenital, nongoitrous (definitive, biallelic autosomal, loss of function) PMID:2792087
- TSHR (thyroid stimulating hormone receptor): TSHR-related hypothyroidism, congenital, nongoitrous (definitive, biallelic autosomal, undetermined) PMID:10720030; TSHR-related hyperthyroidism, familial gestational (definitive, monoallelic autosomal, gain of function) PMID:9854118
- TSHZ1: TSHZ1-related aural atresia, congenital (limited, monoallelic autosomal, loss of function) PMID:22152683
- TSPAN7 (tetraspanin 7): TSPAN7-related intellectual developmental disorder (definitive, monoallelic X hemizygous, loss of function) PMID:10449641
- TSPEAR: TSPEAR-related ectodermal dysplasia and tooth agenesis (strong, biallelic autosomal, undetermined) PMID:27736875
- TTC12: TTC12-related primary ciliary dyskinesia (strong, biallelic autosomal, loss of function) PMID:31978331
- TTC19: TTC19-related mitochondrial complex III deficiency (definitive, biallelic autosomal, loss of function) PMID:21278747
- TTC5: TTC5-related neurodevelopmental disorder (strong, biallelic autosomal, loss of function) PMID:32439809
- TTC7A (tetratricopeptide repeat domain 7A): TTC7A-related intestinal atresia, inflammatory bowel disease and immunodeficiency (definitive, biallelic autosomal, loss of function) PMID:23423984
- TTC8: TTC8-related retinitis pigmentosa (definitive, biallelic autosomal, undetermined) PMID:20451172; TTC8-related Bardet-Biedl syndrome (definitive, biallelic autosomal, loss of function) PMID:14520415
- TTI1 (TELO2 interacting protein 1): TTI1-related microcephaly, intellectual disability and ataxia (moderate, biallelic autosomal, undetermined) PMID:36724785
- TTI2: TTI2-related intellectual developmental disorder (strong, biallelic autosomal, loss of function) PMID:21937992
- TTN: TTN-related titinopathy with arthrogryposis and/or myopathy (definitive, biallelic autosomal, loss of function) PMID:17444505
- TUBA1A: TUBA1A-related tubulinopathy (definitive, monoallelic autosomal, undetermined) PMID:17218254
- TUBA8: TUBA8-related polymicrogyria with optic nerve hypoplasia (limited, biallelic autosomal, loss of function) PMID:19896110
- TUBB: TUBB-related developmental disorder with cleft palate, cranial malformations and circumferential skin creases (Kunze type) (strong, monoallelic autosomal, undetermined) PMID:23246003
- TUBB2A: TUBB2A-related cortical dysplasia, complex, with other brain malformations (definitive, monoallelic autosomal, undetermined) PMID:24702957
- TUBB2B: TUBB2B-related polymicrogyria asymmetric (definitive, monoallelic autosomal, dominant negative) PMID:19465910
- TUBB3: TUBB3-related cortical dysplasia, complex, with other brain malformations (strong, monoallelic autosomal, undetermined) PMID:20074521
- TUBB4A: TUBB4A-related hypomyelination with atrophy of the basal ganglia and cerebellum (definitive, monoallelic autosomal, gain of function) PMID:23582646
- TUBG1: TUBG1-related posteriorly predominant pachygyria and severe microcephaly (strong, monoallelic autosomal, undetermined) PMID:23603762
- TUBGCP2: TUBGCP2-related microcephaly and lissencephaly spectrum disorders (strong, biallelic autosomal, undetermined) PMID:31630790
- TUBGCP4: TUBGCP4-related microcephaly with chorioretinopathy (strong, biallelic autosomal, loss of function) PMID:25817018
- TUBGCP6: TUBGCP6-related microcephaly with chorioretinopathy with or without developmental delay (definitive, biallelic autosomal, loss of function) PMID:22279524
- TUFM: TUFM-related combined oxidative phosphorylation deficiency (strong, biallelic autosomal, undetermined) PMID:17160893
- TUSC3: TUSC3-related intellectual developmental disorder (definitive, biallelic autosomal, loss of function) PMID:18455129
- TWIST1: TWIST1-related Saethre-Chotzen syndrome (definitive, monoallelic autosomal, loss of function) PMID:17343269
- TWIST2: TWIST2-related ablepharon-macrostomia syndrome (definitive, monoallelic autosomal, dominant negative) PMID:26119818; TWIST2-related Setleis syndrome (strong, biallelic autosomal, loss of function) PMID:14069095
- TXNL4A (thioredoxin like 4A): TXNL4A-related Burn Mckeown syndrome (definitive, biallelic autosomal, loss of function) PMID:25434003
- TYR: TYR-related oculocutaneous albinism (definitive, biallelic autosomal, loss of function) PMID:1970634
- TYRP1: TYRP1-related oculocutaneous albinism (definitive, biallelic autosomal, loss of function) PMID:15996218
- U2AF2: U2AF2-related neurodevelopmental disorder (strong, monoallelic autosomal, undetermined) PMID:33057194
- UBA2: UBA2-related congenital anomalies with or without aplasia cutis congenita and ectrodactyly and variable developmental delay (strong, monoallelic autosomal, loss of function) PMID:28110515
- UBA5: UBA5-related severe infantile-onset encephalopathy (definitive, biallelic autosomal, loss of function) PMID:27545674
- UBAP2L: UBAP2L-related neurodevelopmental disorder (moderate, monoallelic autosomal, undetermined) PMID:35977029
- UBE2A (ubiquitin conjugating enzyme E2 A): UBE2A-related syndromic intellectual developmental disorder (definitive, monoallelic X hemizygous, loss of function) PMID:16909393
- UBE2T: UBE2T-related Fanconi anemia (strong, biallelic autosomal, loss of function) PMID:26046368
- UBE3A: UBE3A-related Angelman syndrome (definitive, monoallelic autosomal, loss of function) PMID:1338769
- UBE3B: UBE3B-related blepharophimosis-intellectual developmental disorder (definitive, biallelic autosomal, loss of function) PMID:21567902
- UBE3C: UBE3C-related neurodevelopmental disorder with absent speech and movement and behavioural abnormalities (limited, biallelic autosomal, undetermined) PMID:36401616
- UBE4A (ubiquitination factor E4A): UBE4A-related neurodevelopmental disorder (strong, biallelic autosomal, loss of function) PMID:33420346
- UBR1 (ubiquitin protein ligase E3 component n-recognin 1): UBR1-related Johanson-Blizzard syndrome (definitive, biallelic autosomal, loss of function) PMID:16311597
- UBR5: UBR5-related neurodevelopmental disorder (moderate, monoallelic autosomal, loss of function) PMID:39721588
- UBR7: UBR7-related intellectual developmental disorder (strong, biallelic autosomal, loss of function) PMID:21937992
- UBTF: UBTF-related childhood-onset neurodegeneration (strong, monoallelic autosomal, gain of function) PMID:28777933
- UFC1: UFC1-related severe early-onset encephalopathy with progressive microcephaly (definitive, biallelic autosomal, undetermined) PMID:29868776
- UFM1: UFM1-related severe early-onset encephalopathy with progressive microcephaly (definitive, biallelic autosomal, loss of function) PMID:29868776
- UFSP2: UFSP2-related developmental delay and epilepsy (limited, biallelic autosomal, undetermined) PMID:33473208
- UGGT1: UGGT1-related congenital disorder of glycosylation with neurodevelopmental impairment (moderate, biallelic autosomal, loss of function) PMID:40267907
- UGP2: UGP2-related epileptic encephalopathy (strong, biallelic autosomal, loss of function) PMID:31820119
- UGT1A1: UGT1A1-related Crigler-Najjar syndrome (definitive, biallelic autosomal, loss of function) PMID:11968090
- UHRF1: UHRF1-related immunodeficiency-centromeric instability-facial anomalies syndrome (limited, biallelic autosomal, undetermined) PMID:36458887
- UMPS: UMPS-related orotic aciduria (definitive, biallelic autosomal, loss of function) PMID:9042911
- UNC13A: UNC13A-related neurodevelopmental disorder with ataxia and tremor or dyskinetic movements (moderate, monoallelic autosomal, gain of function) PMID:28192369; UNC13A-related congenital epileptic encephalopathy and severe neuromuscular disorder (moderate, biallelic autosomal, loss of function) PMID:27648472
- UNC45A: UNC45A-related osteootohepatoenteric syndrome (strong, biallelic autosomal, undetermined) PMID:35575086
- UNC45B: UNC45B-related progressive myopathy with eccentric cores (strong, biallelic autosomal, undetermined) PMID:33217308
- UNC79: UNC79-related intellectual disability with focal motor seizures (limited, monoallelic autosomal, loss of function) PMID:37183800
- UNC80: UNC80-related persistent hypotonia, encephalopathy, growth retardation, and severe intellectual disability (definitive, biallelic autosomal, loss of function) PMID:26708751
- UPF1: UPF1-related developmental disorder (moderate, monoallelic autosomal, loss of function) PMID:28539120
- UPF3B: UPF3B-related syndromic intellectual developmental disorder (definitive, monoallelic X hemizygous, loss of function) PMID:17704778
- UQCRB: UQCRB-related mitochondrial respiratory chain complex III deficiency (strong, biallelic autosomal, loss of function) PMID:12709789
- UQCRFS1: UQCRFS1-related mitochondrial complex III deficiency, cardiomyopathy, and alopecia totalis (strong, biallelic autosomal, loss of function) PMID:31883641
- UQCRQ: UQCRQ-related mitochondrial respiratory chain complex III deficiency (strong, biallelic autosomal, undetermined) PMID:18439546
- UROC1: UROC1-related urocanase deficiency (disputed, biallelic autosomal, undetermined) PMID:19304569
- UROS (uroporphyrinogen III synthase): UROS-related congenital erythropoietic porphyria (definitive, biallelic autosomal, loss of function) PMID:11254675
- USB1: USB1-related poikiloderma with neutropenia (definitive, biallelic autosomal, loss of function) PMID:23190533
- USP14: USP14-related syndromic neurodevelopmental disorder with arthrogryposis (moderate, biallelic autosomal, undetermined) PMID:35066879
- USP18: USP18-related severe pseudo-TORCH syndrome (strong, biallelic autosomal, loss of function) PMID:27325888
- USP25: USP25-related generalized epilepsy (disputed, monoallelic autosomal, gain of function) PMID:38875478
- USP27X: USP27X-related intellectual disability (strong, monoallelic X hemizygous, loss of function) PMID:25644381
- USP7: USP7-related developmental disorder (strong, monoallelic autosomal, loss of function) PMID:26365382
- USP9X: USP9X-related intellectual developmental disorder (heterozygous) (strong, monoallelic X heterozygous, loss of function) PMID:24607389; USP9X-related intellectual developmental disorder (hemizygous) (definitive, monoallelic X hemizygous, loss of function) PMID:24607389
- UTP4: UTP4-related North American Indian childhood cirrhosis (limited, biallelic autosomal, undetermined) PMID:12417987
- UVSSA: UVSSA-related UV-sensitive syndrome (definitive, biallelic autosomal, loss of function) PMID:22466610
- VAC14: VAC14-related progressive neurological disorder and regression of developmental milestones (limited, biallelic autosomal, undetermined) PMID:27292112
- VAMP2: VAMP2-related intellectual disability (strong, monoallelic autosomal, undetermined) PMID:30929742
- VANGL1: VANGL1-related neural tube defects (limited, monoallelic autosomal, undetermined) PMID:17409324
- VCP: VCP-related neurodevelopmental disorder (moderate, monoallelic autosomal, loss of function) PMID:37883978
- VDR: VDR-related rickets vitamin D-dependent (definitive, biallelic autosomal, loss of function) PMID:11564167
- VIP: VIP-related Asperger (limited, monoallelic autosomal, loss of function) PMID:23849776
- VIPAS39: VIPAS39-related arthrogryposis, renal dysfunction, and cholestasis (definitive, biallelic autosomal, loss of function) PMID:20190753
- VLDLR: VLDLR-related cerebellar ataxia, intellectual developmental disorder, and dysequilibrium syndrome (definitive, biallelic autosomal, loss of function) PMID:16080122
- VMA12: VMA12-related congenital disorder of glycosylation (strong, biallelic autosomal, loss of function) PMID:26833330
- VMA22: VMA22-related disorder of Golgi homeostasis (definitive, biallelic autosomal, loss of function) PMID:26833332
- VPS13B: VPS13B-related Cohen syndrome (definitive, biallelic autosomal, loss of function) PMID:19190672
- VPS33B: VPS33B-related arthrogryposis, renal dysfunction, and cholestasis (definitive, biallelic autosomal, loss of function) PMID:15052268
- VPS4A: VPS4A-related CIMDAG Syndrome (monoallelic) (definitive, monoallelic autosomal, dominant negative) PMID:33186543; VPS4A-related CIMDAG Syndrome (biallelic) (limited, biallelic autosomal, undetermined) PMID:33186543
- VPS53: VPS53-related progressive cerebello-cerebral atrophy (definitive, biallelic autosomal, loss of function) PMID:24577744
- VRK1: VRK1-related pontocerebellar hypoplasia (strong, biallelic autosomal, loss of function) PMID:19646678
- VSX2: VSX2-related microphthalmia with cataracts and iris abnormalities (definitive, biallelic autosomal, loss of function) PMID:10932181; VSX2-related microphthalmia isolated (definitive, biallelic autosomal, loss of function) PMID:15257456
- WAC: WAC-related Desanto-Shinawi syndrome (definitive, monoallelic autosomal, loss of function) PMID:26264232
- WARS1: WARS1-related distal hereditary motor neuropathy (definitive, monoallelic autosomal, undetermined) PMID:28369220; WARS1-related neurodevelopmental syndrome (limited, biallelic autosomal, undetermined) PMID:35815345
- WASF1 (WASP family member 1): WASF1-related intellectual disability with seizures (moderate, monoallelic autosomal, undetermined non-loss-of-function) PMID:29961568; WASF1-related neurodevelopmental disorder (limited, monoallelic autosomal, loss of function) PMID:34356165
- WASHC5: WASHC5-related intellectual disability, congenital cardiac malformation, and Dandy-Walker malformation (strong, biallelic autosomal, loss of function) PMID:24065355
- WBP4: WBP4-related neurodevelopmental disorder with hypotonia, feeding difficulties, facial dysmorphism, and brain abnormalities (moderate, biallelic autosomal, loss of function) PMID:37963460
- WDFY3: WDFY3-related primary microcephaly or macrocephaly with developmental delay (strong, monoallelic autosomal, loss of function) PMID:31327001
- WDPCP: WDPCP-related Bardet-Biedl syndrome (definitive, biallelic autosomal, loss of function) PMID:20671153
- WDR11: WDR11-related intellectual disability and microcephaly (strong, biallelic autosomal, loss of function) PMID:34413497
- WDR19: WDR19-related cranioectodermal dysplasia (definitive, biallelic autosomal, loss of function) PMID:22019273; WDR19-related short-rib thoracic dysplasia with or without polydactyly (definitive, biallelic autosomal, undetermined) PMID:19430947
- WDR26: WDR26-related intellectual disability, seizures, abnormal gait, and distinctive facial features (definitive, monoallelic autosomal, loss of function) PMID:28686853
- WDR35: WDR35-related cranioectodermal dysplasia (definitive, biallelic autosomal, loss of function) PMID:20817137
- WDR37: WDR37-related syndromic intellectual disability (definitive, monoallelic autosomal, undetermined) PMID:31327508
- WDR4: WDR4-related Galloway-Mowat syndrome (limited, biallelic autosomal, loss of function) PMID:30079490
- WDR44: WDR44-related ciliopathy (moderate, monoallelic X hemizygous, gain of function) PMID:38191484
- WDR45: WDR45-related neurodegeneration with brain iron accumulation (definitive, monoallelic X heterozygous, loss of function) PMID:23176820
- WDR45B: WDR45B-related intellectual developmental disorder (moderate, biallelic autosomal, undetermined) PMID:21937992
- WDR5: WDR5-related neurodevelopmental disorder (moderate, monoallelic autosomal, undetermined) PMID:36408368
- WDR62 (WD repeat domain 62): WDR62-related microcephaly, cortical malformations, and intellectual developmental disorder (definitive, biallelic autosomal, loss of function) PMID:10573015
- WDR73: WDR73-related Galloway-Mowat Syndrome: microcephaly and steroid-resistant nephrotic syndrome (strong, biallelic autosomal, loss of function) PMID:25466283
- WDR81: WDR81-related cerebellar ataxia, intellectual developmental disorder, and dysequilibrium syndrome (limited, biallelic autosomal, undetermined) PMID:21885617
- WDR83OS: WDR83OS-related neurodevelopmental disorder with hypercholanemia (moderate, biallelic autosomal, loss of function) PMID:30250217
- WFS1: WFS1-related Wolfram syndrome (biallelic) (definitive, biallelic autosomal, loss of function) PMID:10521293; WFS1-related Wolfram-like syndrome (monoallelic) (definitive, monoallelic autosomal, undetermined) PMID:16648378
- WIPI2: WIPI2-related neurodevelopmental disorder with white matter loss and hypoplasia of vermis and corpus callosum (moderate, biallelic autosomal, loss of function) PMID:30968111
- WNK3: WNK3-related neurodevelopmental disorder (moderate, monoallelic X hemizygous, undetermined) PMID:35678782
- WNT1 (Wnt family member 1): WNT1-related osteogenesis imperfecta (definitive, biallelic autosomal, loss of function) PMID:23499309
- WNT10B: WNT10B-related split-hand/foot malformation (definitive, biallelic autosomal, loss of function) PMID:12072797
- WNT3: WNT3-related tetra-amelia syndrome (definitive, biallelic autosomal, loss of function) PMID:14872406
- WNT4: WNT4-related SERKAL syndrome (strong, biallelic autosomal, undetermined) PMID:18179883; WNT4-related mullerian aplasia and hyperandrogenism (strong, monoallelic autosomal, undetermined) PMID:15317892
- WNT5A: WNT5A-related Robinow syndrome (definitive, monoallelic autosomal, undetermined) PMID:19918918
- WNT7A: WNT7A- related skeletal malformations syndrome (definitive, biallelic autosomal, loss of function) PMID:16826533
- WNT7B: WNT7B-related PDAC syndrome (moderate, biallelic autosomal, undetermined) PMID:35790350
- WRAP53: WRAP53-related dyskeratosis congenita (strong, biallelic autosomal, loss of function) PMID:21205863
- WT1: WT1-related Denys-Drash syndrome (definitive, monoallelic autosomal, dominant negative) PMID:10571943
- WWOX: WWOX-related spinocerebellar ataxia (strong, biallelic autosomal, undetermined) PMID:24369382; WWOX-related epileptic encephalopathy, early infantile (strong, biallelic autosomal, loss of function) PMID:24456803
- XPA: XPA-related xeroderma pigmentosum (definitive, biallelic autosomal, loss of function) PMID:10767341
- XPC: XPC-related xeroderma pigmentosum (definitive, biallelic autosomal, loss of function) PMID:11121128
- XPNPEP3: XPNPEP3-related nephronophthisis-like nephropathy (limited, biallelic autosomal, loss of function) PMID:20179356
- XPO1: XPO1-related neurodevelopmental disorder with microcephaly (moderate, monoallelic autosomal, loss of function) PMID:36807877
- XRCC4: XRCC4-related primordial dwarfism (definitive, biallelic autosomal, loss of function) PMID:25728776
- XYLT1: XYLT1-related Desbuquois dysplasia (strong, biallelic autosomal, loss of function) PMID:23982343
- XYLT2: XYLT2-related spondyloocular syndrome (strong, biallelic autosomal, loss of function) PMID:26027496
- YAP1: YAP1-related coloboma, ocular, with or without hearing impairment, cleft lip/palate, and/or intellectual developmental disorder (strong, monoallelic autosomal, loss of function) PMID:24462371
- YARS2: YARS2-related myopathy, lactic acidosis, and sideroblastic anemia (definitive, biallelic autosomal, loss of function) PMID:20598274
- YRDC: YRDC-related nephrotic syndrome and microcephaly (strong, biallelic autosomal, loss of function) PMID:31481669
- YWHAE: YWHAE-related developmental delay, seizures, hypotonia and brain abnormalities (moderate, monoallelic autosomal, undetermined) PMID:36999555
- YWHAG: YWHAG-related early-onset epilepsy (strong, monoallelic autosomal, gain of function) PMID:28777935
- YWHAZ: YWHAZ-related developmental delay with simplified gyral pattern (limited, monoallelic autosomal, undetermined) PMID:36001342
- YY1 (YY1 transcription factor): YY1-related intellectual disability (definitive, monoallelic autosomal, undetermined) PMID:21076407
- ZBTB11: ZBTB11-related neurodevelopmental disorder with or without cataracts and movement disorder (strong, biallelic autosomal, loss of function) PMID:29893856
- ZBTB16: ZBTB16-related skeletal defects, genital hypoplasia, and intellectual developmental disorder (limited, biallelic autosomal, undetermined) PMID:18611983
- ZBTB18 (zinc finger and BTB domain containing 18): ZBTB18-related intellectual developmental disorder (definitive, monoallelic autosomal, loss of function) PMID:24193349
- ZBTB20: ZBTB20-related Primrose syndrome (definitive, monoallelic autosomal, dominant negative) PMID:25017102
- ZBTB40: ZBTB40-related intellectual developmental disorder (limited, biallelic autosomal, loss of function) PMID:21937992
- ZBTB47 (zinc finger and BTB domain containing 47): ZBTB47-related developmental delay, intellectual disability, hypotonia and seizures (limited, monoallelic autosomal, undetermined) PMID:38327012
- ZBTB7A: ZBTB7A-related developmental disorder with macrocephaly, obstructive sleep apnea, and persistent fetal hemoglobin (moderate, monoallelic autosomal, loss of function) PMID:31645653
- ZC4H2: ZC4H2-related arthrogryposis multiplex congenita and intellectual disability (definitive, monoallelic X hemizygous, loss of function) PMID:1915520; ZC4H2-related arthrogryposis multiplex congenita and intellectual disability (definitive, monoallelic X heterozygous, loss of function) PMID:23623388
- ZCCHC8: ZCCHC8-related intellectual developmental disorder (refuted, biallelic autosomal, loss of function) PMID:21937992
- ZDHHC15: ZDHHC15-related intellectual developmental disorder (limited, monoallelic X heterozygous, loss of function) PMID:15915161
- ZDHHC9: ZDHHC9-related syndromic intellectual developmental disorder (definitive, monoallelic X hemizygous, loss of function) PMID:17436253
- ZEB1: ZEB1-related corneal dystrophy Fuchs endothelial (limited, monoallelic autosomal, loss of function) PMID:20036349
- ZEB2 (zinc finger E-box binding homeobox 2): ZEB2-related Mowat-Wilson syndrome (definitive, monoallelic autosomal, loss of function) PMID:11279515
- ZFHX3: ZFHX3-related neurodevelopmental disorder (moderate, monoallelic autosomal, loss of function) PMID:30809043
- ZFHX4: ZFHX4-related developmental disorder (definitive, monoallelic autosomal, loss of function) PMID:11935336
- ZFP57: ZFP57-related diabetes mellitus, transient neonatal (definitive, biallelic autosomal, loss of function) PMID:18622393
- ZFPM2: ZFPM2-related malformation syndrome (limited, monoallelic autosomal, undetermined) PMID:24549039
- ZFTRAF1: ZFTRAF1-related neurodevelopmental disorder (limited, biallelic autosomal, loss of function) PMID:38641995
- ZFX: ZFX-related neurodevelopmental disorder with hypotonia, congenital anomalies and facial dysmorphism with or without hyperparathyroidism (moderate, monoallelic X heterozygous, loss of function) PMID:38325380
- ZFYVE19: ZFYVE19-related congenital hepatic fibrosis, sclerosing cholangiopathy and high-GGT cholestasis (definitive, biallelic autosomal, loss of function) PMID:32737136
- ZFYVE26: ZFYVE26-related spastic paraplegia (definitive, biallelic autosomal, loss of function) PMID:11342696
- ZIC1: ZIC1-related craniosynostosis (definitive, monoallelic autosomal, gain of function) PMID:26340333
- ZIC2: ZIC2-related holoprosencephaly (definitive, monoallelic autosomal, loss of function) PMID:11479728
- ZIC3: ZIC3-related VACTERL association with or without hydrocephalus (definitive, monoallelic X hemizygous, undetermined) PMID:20452998; ZIC3-related heterotaxy syndrome (definitive, monoallelic X hemizygous, loss of function) PMID:14681828
- ZMIZ1: ZMIZ1-related syndromic neurodevelopmental disorder (strong, monoallelic autosomal, loss of function) PMID:30639322
- ZMPSTE24: ZMPSTE24-related lethal restrictive dermopathy (definitive, biallelic autosomal, loss of function) PMID:12913070
- ZMYM2: ZMYM2-related developmental disorder (strong, monoallelic autosomal, loss of function) PMID:32891193
- ZMYM3: ZMYM3-related neurodevelopmental disorder (moderate, monoallelic X heterozygous, undetermined) PMID:36586412
- ZMYM6: ZMYM6-related intellectual disability (limited, monoallelic autosomal, loss of function) PMID:26350204
- ZMYND10 (zinc finger MYND-type containing 10): ZMYND10-related primary ciliary dyskinesia (strong, biallelic autosomal, loss of function) PMID:23891471
- ZMYND11: ZMYND11-related intellectual disability (strong, monoallelic autosomal, loss of function) PMID:25217958
- ZMYND8: ZMYND8-related neurodevelopmental disorder (moderate, monoallelic autosomal, loss of function) PMID:35916866
- ZNF142: ZNF142-related neurodevelopmental disorder (strong, biallelic autosomal, loss of function) PMID:31036918
- ZNF148: ZNF148-related neurodevelopmental disorder (strong, monoallelic autosomal, loss of function) PMID:37580113
- ZNF292: ZNF292-related developmental disorder (strong, monoallelic autosomal, loss of function) PMID:31723249
- ZNF335: ZNF335-related microcephaly, epilepsy, cerebral and/or cerebellar atrophy and short stature (strong, biallelic autosomal, loss of function) PMID:23178126
- ZNF407: ZNF407-related neurodevelopmental disorder (limited, biallelic autosomal, undetermined) PMID:24907849
- ZNF462 (zinc finger protein 462): ZNF462-related craniofacial anomalies, corpus callosum dysgenesis, ptosis, and developmental delay (strong, monoallelic autosomal, loss of function) PMID:28513610
- ZNF526: ZNF526-related intellectual developmental disorder (limited, biallelic autosomal, undetermined) PMID:21937992
- ZNF699: ZNF699-related developmental delay with gastrointestinal, cardiovascular, genitourinary, and skeletal abnormalities (DEGCAGS syndrome) (moderate, biallelic autosomal, loss of function) PMID:33875846
- ZNF711: ZNF711-related intellectual developmental disorder (definitive, monoallelic X hemizygous, loss of function) PMID:19377476
- ZNF713: ZNF713-related autism (limited, monoallelic autosomal, undetermined) PMID:25196122
- ZNF750: ZNF750-related seborrhea-like dermatitis with psoriasiform elements (moderate, monoallelic autosomal, loss of function) PMID:16751772
- ZNF808: ZNF808-related pancreatic agenesis (moderate, biallelic autosomal, loss of function) PMID:37308312
- ZNRF3: ZNRF3-related neurodevelopmental disorder with macrocephaly (moderate, monoallelic autosomal, dominant negative) PMID:39168120
- ZRSR2: ZRSR2-related oral-facial-digital syndrome (moderate, monoallelic X hemizygous, loss of function) PMID:31680349
- ZSCAN10: ZSCAN10-related neurodevelopmental disorder with oto-facial malformations (moderate, biallelic autosomal, loss of function) PMID:38386308
- ZSWIM6: ZSWIM6-related acromelic frontonasal dysostosis (strong, monoallelic autosomal, gain of function) PMID:25105228

Panel: G2P DD panel
